# positive regulation of P-type sodium:potassium-exchanging transporter activity (GO:1903408)

Organism: Mus musculus
Source: miEAA, GO Annotations indirect mature

microRNAs (4):
- mmu-miR-124-3p
- mmu-miR-34b-5p
- mmu-miR-425-5p
- mmu-miR-9-5p
